# acetylpyruvate hydrolase activity (GO:0018773)

Organism: Homo sapiens
Source: miEAA, GO Annotations indirect mature

microRNAs (111):
hsa-miR-106a-5p, hsa-miR-106b-5p, hsa-miR-10a-5p, hsa-miR-10b-5p, hsa-miR-1227-3p, hsa-miR-1234-3p, hsa-miR-1273h-5p, hsa-miR-1285-3p, hsa-miR-1302, hsa-miR-1303, hsa-miR-149-3p, hsa-miR-150-5p, hsa-miR-17-5p, hsa-miR-1827, hsa-miR-186-3p, hsa-miR-1910-3p, hsa-miR-193b-5p, hsa-miR-20a-5p, hsa-miR-20b-5p, hsa-miR-2467-3p, hsa-miR-302a-3p, hsa-miR-302b-3p, hsa-miR-302c-3p, hsa-miR-302d-3p, hsa-miR-302e,
hsa-miR-30a-5p, hsa-miR-30b-3p, hsa-miR-3122, hsa-miR-3187-5p, hsa-miR-3192-5p, hsa-miR-3612, hsa-miR-3620-3p, hsa-miR-3689a-3p, hsa-miR-3689b-3p, hsa-miR-3689c, hsa-miR-372-3p, hsa-miR-373-3p, hsa-miR-377-5p, hsa-miR-378j, hsa-miR-383-3p, hsa-miR-3913-5p, hsa-miR-3937, hsa-miR-4252, hsa-miR-4257, hsa-miR-4298, hsa-miR-4424, hsa-miR-4426, hsa-miR-450a-1-3p, hsa-miR-4527, hsa-miR-4537,
hsa-miR-455-3p, hsa-miR-4647, hsa-miR-4662a-5p, hsa-miR-4662b, hsa-miR-4707-3p, hsa-miR-4728-5p, hsa-miR-4782-5p, hsa-miR-4793-3p, hsa-miR-483-5p, hsa-miR-490-3p, hsa-miR-508-5p, hsa-miR-512-3p, hsa-miR-5186, hsa-miR-5189-5p, hsa-miR-519d-3p, hsa-miR-520a-3p, hsa-miR-520b-3p, hsa-miR-520c-3p, hsa-miR-520d-3p, hsa-miR-520e-3p, hsa-miR-520g-3p, hsa-miR-520h, hsa-miR-526b-3p, hsa-miR-550b-2-5p, hsa-miR-5706,
hsa-miR-6086, hsa-miR-612, hsa-miR-6499-3p, hsa-miR-650, hsa-miR-6503-5p, hsa-miR-6511a-5p, hsa-miR-6512-3p, hsa-miR-6513-5p, hsa-miR-6516-5p, hsa-miR-661, hsa-miR-6720-5p, hsa-miR-6753-3p, hsa-miR-6778-3p, hsa-miR-6779-5p, hsa-miR-6780a-5p, hsa-miR-6785-5p, hsa-miR-6786-3p, hsa-miR-6799-5p, hsa-miR-6802-3p, hsa-miR-6832-5p, hsa-miR-6839-5p, hsa-miR-6849-3p, hsa-miR-6860, hsa-miR-6865-3p, hsa-miR-6883-5p,
hsa-miR-7106-5p, hsa-miR-7107-3p, hsa-miR-7107-5p, hsa-miR-766-3p, hsa-miR-7703, hsa-miR-7851-3p, hsa-miR-7977, hsa-miR-887-5p, hsa-miR-92b-5p, hsa-miR-93-5p, hsa-miR-939-3p
